# endothelial tube morphogenesis

Organism: Canis lupus familiaris
Source: Gene Ontology annotations
Aspect: biological process
Evidence codes: IEA electronic annotation; ISS sequence or structural similarity

The process in which the anatomical structures of a tube are generated and organized from an endothelium. Endothelium refers to the layer of cells lining blood vessels, lymphatics, the heart, and serous cavities, and is derived from bone marrow or mesoderm. Corneal endothelium is a special case, derived from neural crest cells.

Genes annotated directly (2):
- RHOB (ras homolog family member B): involved in, IEA
- CTNNB1 (catenin beta 1): involved in, IEA; ISS

Further genes annotated to more specific terms (1):
- DLL4 (delta like canonical Notch ligand 4)

Identifier: GO:0061154
Parent terms: is a morphogenesis of an endothelium; is a epithelial tube morphogenesis
Child terms with annotated genes: blood vessel lumenization (1)
